Organism: Mus musculus
Source: miEAA, miRWalk GO mature

microRNAs (3):
- mmu-miR-15a-5p
- mmu-let-7b-5p
- mmu-miR-9-5p

microRNA set: GO0000127 transcription factor tfiiic complex
